Gene set: Mumps
Species: Homo sapiens
Database: Enrichr library Rare Diseases GeneRIF ARCHS4 Predictions
Set type: genes associated with a disease
Resource: https://www.ncbi.nlm.nih.gov/gene/about-generif

Genes (200):
RELB, NINJ1, MX2, AP5B1, MMP19, OAS3, SLC2A6, MYO1G, GPR132, IFIH1, LAP3, IRF9, STAT5A, APOBR, MGAT1, RSAD2, ADPRH, NCF2, TLR2, NCKAP1L, CASP4, HLA-DPB1, LGALS9, GBP1, HLA-DRB1,
MYD88, TLR8, CASP5, ICAM1, PILRA, HCK, VAV1, LAPTM5, IRF1, HELZ2, GMIP, ITGAX, FMNL1, IL15RA, CD40, APOL6, BCL3, EMILIN2, TAP1, CASP1, CD86, ELF4, ZC3H12A, RHOG, OAS1,
HLA-A, GRAMD1A, PARP14, ARHGAP27, CD48, HLA-E, SLC43A2, SOCS1, LCP1, PIK3R5, IFIT2, OSCAR, GBP2, LILRB3, SIRPA, UNC93B1, DDX60L, IFI44, EHD1, CYTH1, CD53, RNF19B, MSC, CSF2RB, VASP,
TNF, TNIP1, NCF1C, TCIRG1, ZNFX1, GPSM3, PLEKHO2, PML, DHX58, RUNX3, ADAM8, IFI30, HCLS1, PPP1R18, SMAP2, NCF1, TRAF1, CMPK2, CTSZ, SBNO2, RPS6KA1, IRF7, ARAP1, SIGLEC1, NFKBIE,
HLA-B, SOD2, THEMIS2, PRKCD, SLAMF7, CCR1, LILRA6, NIPAL4, LSP1, WIPF1, OASL, MOB3C, IL1RN, MYO9B, TRIM25, SLAMF1, LILRB2, MAN2B1, CD274, NCF1B, SUSD6, TYMP, IFI35, FGR, PIK3AP1,
LCP2, LILRB4, STX11, CYTH4, CCR5, PLAUR, PFKFB3, IFIT3, TRIM22, GRN, SOCS3, LYN, TYROBP, CCRL2, OAS2, CTSS, IL10RA, AMPD3, TNFRSF1B, PARP12, TNFAIP8, ADGRE2, PLEKHO1, ADORA2A, CEBPB,
NLRC5, PIM3, TICAM1, ARRB2, SECTM1, SLC15A3, NFKB1, AOAH, EPSTI1, APOL3, TNFAIP2, CD68, GPR84, FCER1G, ARHGAP30, SAMD9, RASSF5, ISG20, TNFRSF14, SRC, MX1, AQP9, SQOR, IFNGR2, LILRB1,
PTGS2, LITAF, C5AR1, SPI1, CD4, IRF5, STAT6, ADA2, EFHD2, MAPKAPK2, PTPN6, OGFR, NFKB2, DTX3L, NOD2, IL27, FCGRT, PARP10, ACSL1, WAS, ELL, SIGLEC9, TNFSF10, PTPN1, ACOD1
